# dorsal fin development

Organism: Xenopus tropicalis
Source: Gene Ontology annotations
Aspect: biological process
Evidence codes: ISS sequence or structural similarity

The process whose specific outcome is the progression of the dorsal fin over time, from its formation to the mature structure.

Genes annotated directly (1):
- wnt11 (Wnt family member 11): acts upstream of or within, ISS

Identifier: GO:0033337
Parent terms: is a medial fin development
